Organism: Homo sapiens
Source: Harmonizome dataset HuGE Navigator Gene-Phenotype Associations
Set type: phenotype
Association: gene-phenotype associations by automated GWAS curation
Measurement: genetic association by text-mining

Genes (7):
HLA-A HLA-B IL6 IL12A HLA-DRB1 IL2 NFKBIL1

Gene list: Takayasu's Arteritis
A syndrome that involves inflammation of the aorta that carries blood from the heart to the rest of the body. (Human Disease Ontology, DOID_2508)
